GO term: co-receptor binding
Species: Bos taurus
Database: Gene Ontology annotations
Description: Binding to a coreceptor. A coreceptor acts in cooperation with a primary receptor to transmit a signal within the cell.
Identifier: GO:0039706
Parent terms: is a protein binding
Aspect: molecular function
Evidence codes: IBA biological aspect of ancestor; IEA electronic annotation

Genes annotated directly (1):
- DKK4 (dickkopf WNT signaling pathway inhibitor 4): enables, IBA

Genes annotated directly: enables, IEA (4):
TFR2, BMP4, DKK1, NEO1
